Organism: Homo sapiens
Source: miEAA, miRTarBase mature

microRNAs (55):
- hsa-miR-1231
- hsa-miR-1305
- hsa-miR-19a-3p
- hsa-miR-19b-3p
- hsa-miR-204-5p
- hsa-miR-211-5p
- hsa-miR-26a-1-3p
- hsa-miR-26a-2-3p
- hsa-miR-302c-5p
- hsa-miR-30a-5p
- hsa-miR-30b-5p
- hsa-miR-30c-5p
- hsa-miR-30d-5p
- hsa-miR-30e-5p
- hsa-miR-3176
- hsa-miR-3190-3p
- hsa-miR-3190-5p
- hsa-miR-330-3p
- hsa-miR-335-3p
- hsa-miR-3611
- hsa-miR-3616-5p
- hsa-miR-3677-5p
- hsa-miR-3919
- hsa-miR-3922-3p
- hsa-miR-3926
- hsa-miR-3941
- hsa-miR-4433b-5p
- hsa-miR-4495
- hsa-miR-4646-3p
- hsa-miR-466
- hsa-miR-4672
- hsa-miR-4701-5p
- hsa-miR-4721
- hsa-miR-4752
- hsa-miR-4795-5p
- hsa-miR-495-3p
- hsa-miR-5088-5p
- hsa-miR-548s
- hsa-miR-552-5p
- hsa-miR-5688
- hsa-miR-573
- hsa-miR-588
- hsa-miR-607
- hsa-miR-6735-3p
- hsa-miR-6768-5p
- hsa-miR-6832-3p
- hsa-miR-6833-5p
- hsa-miR-6844
- hsa-miR-6845-3p
- hsa-miR-7-1-3p
- hsa-miR-7-2-3p
- hsa-miR-7106-3p
- hsa-miR-7848-3p
- hsa-miR-7977
- hsa-miR-92a-3p

microRNA set: PHF13
